Organism: Danio rerio
Source: FishEnrichr library GO Molecular Function 2018
Set type: genes annotated to a Gene Ontology molecular function

Genes (11):
ero1a ero1b p4hb pdia2 pdia3 pdia4 pdia7 pdia8 qsox1 qsox2 zgc:136472

Set: intramolecular oxidoreductase activity, transposing S-S bonds (GO:0016864)
